RPS10P22 (Homo sapiens): relations recorded in curated interaction databases

RPS10P22 interacts with EWSR1 (BioGRID) [PMID 24999758].